# E2f1 (E2F transcription factor 1)

Organism: Mus musculus
Source: TransmiR v3, literature

Activated microRNAs (9):
- mmu-mir-17: palatal mesenchymal cells, ChIP; PMID 28698574
- mmu-mir-18a: palatal mesenchymal cells, ChIP; PMID 28698574
- mmu-mir-19a: palatal mesenchymal cells, ChIP; PMID 28698574
- mmu-mir-19b: palatal mesenchymal cells, ChIP; PMID 28698574
- mmu-mir-20a: palatal mesenchymal cells, ChIP; PMID 28698574
- mmu-mir-325: PMID 24531537
- mmu-mir-378a: Hepa1-6;liver, ChIP, Luciferase reporter assay; PMID 32226531
- mmu-mir-421: PMID 26184432
- mmu-mir-92a-1: palatal mesenchymal cells, ChIP; PMID 28698574

Repressed microRNAs (3):
- mmu-mir-122: N2a, ChIP; PMID 33177827
- mmu-mir-130b: Adipose-derived stem cells, ChIP; PMID 37941530
- mmu-mir-30b: PMID 25301066
